Set: type i interferon signaling pathway
Species: Homo sapiens
Database: Harmonizome dataset GO Biological Process Annotations
Description: A series of molecular signals initiated by the binding of a type I interferon to a receptor on the surface of a cell, and ending with regulation of a downstream cellular process, e.g. transcription. Type I interferons include the interferon-alpha, beta, delta, episilon, zeta, kappa, tau, and omega gene families. (Gene Ontology, GO_0060337)
Link: http://amigo.geneontology.org/amigo/term/GO:0060337
Set type: biological process
Association: gene-biological process associations from curated gene annotations
Measurement: association by literature curation

Genes (64):
ADAR, BST2, EGR1, GBP2, HLA-E, HLA-F, HLA-G, IFI27, IFI35, IFI6, IFIT1, IFIT2, IFIT3, IFITM1, IFITM2, IFITM3, IFNA10, IFNA14, IFNA16, IFNA17, IFNA2, IFNA21, IFNA4, IFNA5, IFNA6,
IFNA7, IFNA8, IFNAR1, IFNAR2, IFNB1, IP6K2, IRF1, IRF2, IRF3, IRF4, IRF5, IRF6, IRF7, IRF8, IRF9, ISG15, ISG20, JAK1, MX1, MX2, OAS1, OAS2, OAS3, OASL, PSMB8,
PTPN1, PTPN11, PTPN6, RNASEL, RSAD2, SAMHD1, SOCS1, SOCS3, SP100, STAT1, STAT2, TYK2, USP18, XAF1
